PRDM14 (Homo sapiens): relations recorded in curated interaction databases

PRDM14 interacts with ABI2 (IntAct/BioGRID) [PMID 32296183]; AKAP9 (IntAct/BioGRID) [PMID 25416956]; ANKFY1 (IntAct/DIP) [PMID 27281218]; AQP1 (IntAct/BioGRID) [PMID 32296183]; ATPAF2 (IntAct/BioGRID) [PMID 21516116, 25416956, 25910212, 32296183]; BAG4 (IntAct/BioGRID) [PMID 25640309]; BAHD1 (IntAct/BioGRID) [PMID 32296183]; BCAR3 (IntAct/BioGRID) [PMID 25640309]; BEX2 (IntAct/BioGRID) [PMID 25416956]; CARD10 (IntAct/BioGRID) [PMID 32296183]; CASP14 (BioGRID) [PMID 29178343]; CASP8 (IntAct/BioGRID) [PMID 25640309]; CBFA2T2 (IntAct/DIP/BioGRID) [PMID 20211142, 25416956, 27281218, 28514442, 32296183, 33961781]; CBFA2T3 (IntAct/DIP/BioGRID) [PMID 27281218, 28514442, 33961781]; CCAR2 (DIP) [PMID 27281218]; CCDC88A (IntAct/DIP) [PMID 27281218]; CDCA7L (IntAct/BioGRID) [PMID 25416956, 32296183]; CHEK2 (IntAct/BioGRID) [PMID 25640309]; CREB5 (IntAct/BioGRID) [PMID 32296183]; CTTNBP2 (IntAct/BioGRID) [PMID 28514442, 33961781]; CTTNBP2NL (IntAct/BioGRID) [PMID 28514442, 33961781]; DCD (BioGRID) [PMID 29178343]; DGCR6 (IntAct/BioGRID) [PMID 24722188]; DMRT3 (IntAct/BioGRID) [PMID 32296183]; DSC1 (BioGRID) [PMID 29178343].
PRDM14 interacts with DSG1 (BioGRID) [PMID 29178343]; DSP (BioGRID) [PMID 29178343]; EED (BioGRID) [PMID 23280602]; EIF4E2 (IntAct/BioGRID) [PMID 25416956]; ENKD1 (IntAct/BioGRID) [PMID 32296183]; ERBB2 (IntAct/BioGRID) [PMID 25640309]; EZH2 (BioGRID) [PMID 23280602]; FAM83A (IntAct/BioGRID) [PMID 32296183]; FLG (BioGRID) [PMID 29178343]; GAS8 (IntAct/BioGRID) [PMID 32296183]; GEM (IntAct/BioGRID) [PMID 32296183]; GLYCTK (IntAct/BioGRID) [PMID 32296183]; GPATCH2L (IntAct/BioGRID) [PMID 25416956, 32296183]; HEXIM2 (IntAct/BioGRID) [PMID 21516116, 25416956]; HOXB5 (IntAct/BioGRID) [PMID 32296183]; HOXC8 (IntAct/BioGRID) [PMID 32296183]; HRNR (BioGRID) [PMID 29178343]; HSPA1L (BioGRID) [PMID 29178343]; HSPA5 (BioGRID) [PMID 29178343]; HSPA8 (BioGRID) [PMID 29178343]; HSPB7 (IntAct/BioGRID) [PMID 25416956]; ID3 (IntAct/BioGRID) [PMID 20211142]; IDH1 (IntAct/BioGRID) [PMID 27229929]; KANK2 (IntAct/BioGRID) [PMID 32296183]; LNX1 (IntAct/BioGRID) [PMID 32296183].
PRDM14 interacts with MAGED2 (DIP) [PMID 27281218]; MAX (IntAct/DIP) [PMID 27281218]; MIA3 (IntAct/BioGRID) [PMID 25416956]; MOB4 (IntAct/BioGRID) [PMID 28514442, 33961781]; MRPL32 (IntAct/BioGRID) [PMID 32296183]; MYPOP (IntAct/BioGRID) [PMID 32296183]; NANOG (BioGRID) [PMID 26687479]; PALB2 (IntAct/BioGRID) [PMID 25640309]; PATZ1 (IntAct/BioGRID) [PMID 32296183]; PAX2 (IntAct/BioGRID) [PMID 25640309]; PHKA2 (BioGRID) [PMID 29178343]; PLEKHF2 (BioGRID) [PMID 21516116]; PRDM6 (IntAct/BioGRID) [PMID 28514442, 33961781]; PRKAB2 (IntAct/BioGRID) [PMID 24722188, 32296183]; PRKDC (DIP) [PMID 27281218]; PRPF31 (IntAct/BioGRID) [PMID 32296183]; PSMA1 (IntAct/BioGRID) [PMID 25416956]; PTPRJ (IntAct/BioGRID) [PMID 25640309]; RAD51D (IntAct/BioGRID) [PMID 25416956]; RBM10 (IntAct/BioGRID) [PMID 26871637, 32296183]; RCOR3 (IntAct/BioGRID) [PMID 25416956]; RNF2 (IntAct/DIP) [PMID 27281218]; RUNX1T1 (IntAct/BioGRID) [PMID 20211142, 25416956, 28514442, 32296183, 33961781]; RUSC1 (IntAct/BioGRID) [PMID 32296183]; SAXO4 (IntAct/BioGRID) [PMID 32296183].
PRDM14 interacts with SCNM1 (IntAct/BioGRID) [PMID 32296183]; SERPINB12 (BioGRID) [PMID 29178343]; SLMAP (IntAct/BioGRID) [PMID 28514442, 33961781]; SNRPC (IntAct/BioGRID) [PMID 32296183]; STAT3 (DIP) [PMID 27281218]; STRIP1 (IntAct/BioGRID) [PMID 28514442, 33961781]; STRIP2 (IntAct/BioGRID) [PMID 28514442, 33961781]; STRN (IntAct/BioGRID) [PMID 28514442, 33961781]; STRN3 (IntAct/BioGRID) [PMID 28514442, 33961781]; STRN4 (IntAct/BioGRID) [PMID 28514442, 33961781]; SUZ12 (BioGRID) [PMID 23280602]; TCAF1 (IntAct/BioGRID) [PMID 32296183]; TEAD4 (IntAct/BioGRID) [PMID 32296183]; TEKT4 (IntAct/BioGRID) [PMID 25416956, 32296183]; TLE5 (IntAct/BioGRID) [PMID 32296183]; TRIM41 (IntAct/BioGRID) [PMID 32296183]; TSGA10 (IntAct/BioGRID) [PMID 32296183]; TTC32 (IntAct/BioGRID) [PMID 25416956]; TUBB2B (BioGRID) [PMID 33961781]; TXK (IntAct/BioGRID) [PMID 32296183]; USP2 (IntAct/BioGRID) [PMID 32296183]; WDR25 (IntAct/BioGRID) [PMID 32296183]; ZBTB2 (IntAct/DIP) [PMID 27281218]; ZNF250 (IntAct/BioGRID) [PMID 32296183]; ZNF587 (IntAct/BioGRID) [PMID 32296183].
PRDM14 interacts with ZNF835 (IntAct/BioGRID) [PMID 32296183].